Organism: Homo sapiens
Source: miEAA, miRTarBase mature

microRNAs (14):
hsa-let-7a-5p, hsa-miR-34a-5p, hsa-miR-124-3p, hsa-miR-191-5p, hsa-miR-10a-5p, hsa-miR-221-3p, hsa-miR-7-5p, hsa-miR-146b-5p, hsa-miR-146a-5p, hsa-miR-9-5p, hsa-miR-615-3p, hsa-let-7b-5p, hsa-miR-1-3p, hsa-miR-10b-5p

microRNA set: UHRF1
